# DTL (denticleless E3 ubiquitin protein ligase adapter) (part 1 of 4)

Organism: Homo sapiens
Source: GTRD 20.06
Method: at least one ChIP-seq meta-cluster of the factor in the promoter, -1000 to +100 bp from the transcription start site

Bound genes (8507):
A1BG, A2M, A2ML1, AAAS, AACS, AADAC, AAGAB, AAMP, AANAT, AARD, AARS1, AARS2, AARSD1, AATF, ABAT, ABCA17P, ABCA4, ABCA6, ABCA7, ABCA8, ABCB6, ABCB9, ABCC1, ABCC10, ABCC11,
ABCC12, ABCC3, ABCC5, ABCC8, ABCD4, ABCF1, ABCF3, ABCG4, ABCG8, ABHD1, ABHD12, ABHD14A-ACY1, ABHD17C, ABHD2, ABHD4, ABHD5, ABI3BP, ABLIM1, ABLIM2, ABR, ABRA, ABRACL, AC002056.2, AC002128.1, AC002401.3,
AC002480.1, AC002519.1, AC003986.1, AC003991.1, AC004160.1, AC004233.3, AC004241.4, AC004477.2, AC004543.1, AC004584.3, AC004691.1, AC004706.1, AC004830.2, AC004854.2, AC004870.4, AC004917.1, AC005041.3, AC005096.1, AC005224.1, AC005225.1, AC005253.1, AC005261.2, AC005261.3, AC005280.1, AC005304.3,
AC005323.2, AC005332.3, AC005342.2, AC005537.1, AC005544.2, AC005580.1, AC005606.2, AC005618.3, AC005722.4, AC005726.2, AC005774.2, AC005828.2, AC005845.1, AC005856.1, AC005899.1, AC005901.1, AC005912.2, AC005921.2, AC005999.1, AC006064.1, AC006206.1, AC006262.3, AC006441.3, AC006538.3, AC006946.3,
AC007099.2, AC007193.1, AC007220.1, AC007314.1, AC007349.2, AC007349.3, AC007370.2, AC007375.3, AC007378.1, AC007389.5, AC007405.2, AC007406.1, AC007423.1, AC007527.1, AC007557.1, AC007563.2, AC007603.1, AC007679.1, AC007786.3, AC007795.1, AC007834.1, AC007879.3, AC008035.1, AC008063.2, AC008079.1,
AC008115.4, AC008413.2, AC008443.3, AC008456.1, AC008507.2, AC008525.2, AC008537.4, AC008592.4, AC008632.1, AC008635.1, AC008667.3, AC008686.1, AC008700.1, AC008735.1, AC008736.2, AC008737.1, AC008738.2, AC008760.2, AC008870.1, AC008871.1, AC008982.2, AC009086.2, AC009108.3, AC009119.2, AC009148.1,
AC009229.3, AC009283.1, AC009318.2, AC009411.1, AC009498.1, AC009505.1, AC009509.4, AC009511.2, AC009630.3, AC009686.2, AC009720.1, AC009852.1, AC009948.2, AC009955.3, AC009971.1, AC010082.1, AC010139.1, AC010163.1, AC010163.2, AC010207.1, AC010261.1, AC010300.1, AC010320.1, AC010320.3, AC010333.1,
AC010335.1, AC010542.2, AC010542.4, AC010542.5, AC010547.2, AC010632.1, AC010745.3, AC010761.4, AC010969.2, AC010997.3, AC011396.1, AC011445.1, AC011450.1, AC011462.3, AC011466.3, AC011472.3, AC011479.3, AC011481.1, AC011483.1, AC011491.3, AC011498.1, AC011510.1, AC011676.1, AC011676.4, AC011747.2,
AC011824.1, AC011990.1, AC012291.2, AC012363.1, AC012409.1, AC012485.1, AC012507.3, AC012508.1, AC012508.2, AC012510.1, AC012513.1, AC012560.1, AC012564.1, AC012574.1, AC012676.3, AC013451.2, AC013472.3, AC013480.1, AC015631.1, AC015726.1, AC015802.1, AC015813.1, AC015845.2, AC015909.3, AC015936.2,
AC016027.3, AC016152.1, AC016396.1, AC016405.1, AC016700.3, AC016735.1, AC016737.2, AC016738.1, AC017006.1, AC017074.2, AC017104.1, AC017104.3, AC018495.1, AC018521.4, AC018521.7, AC018541.1, AC018553.1, AC018558.3, AC018616.1, AC018653.3, AC018690.1, AC018695.4, AC018752.1, AC018761.4, AC018766.1,
AC018809.1, AC018866.1, AC018878.1, AC018953.1, AC019118.2, AC019131.1, AC019193.2, AC019294.3, AC020558.1, AC020612.3, AC020634.2, AC020656.1, AC020658.2, AC020663.2, AC020663.3, AC020907.4, AC020922.3, AC020980.1, AC021087.4, AC021491.1, AC021739.5, AC022144.1, AC022148.1, AC022154.1, AC022164.1,
AC022165.1, AC022201.1, AC022296.4, AC022364.1, AC022367.1, AC022447.2, AC022447.5, AC022523.1, AC022558.2, AC022898.2, AC023347.1, AC023449.2, AC023669.1, AC023794.5, AC023813.1, AC023830.3, AC024587.2, AC024619.1, AC024619.2, AC025048.1, AC025165.4, AC025280.1, AC025283.2, AC026369.2, AC026523.1,
AC026583.1, AC026620.1, AC027031.1, AC027031.2, AC027045.2, AC027277.1, AC027287.2, AC027348.1, AC027541.1, AC027575.2, AC027601.3, AC027682.2, AC027682.3, AC027688.1, AC027779.1, AC034187.1, AC034223.1, AC034223.2, AC034245.1, AC040169.3, AC044802.2, AC046195.2, AC055736.1, AC063919.1, AC064805.1,
AC064807.2, AC064807.4, AC064874.1, AC067930.1, AC067930.3, AC067960.1, AC067969.2, AC068025.1, AC068389.1, AC068473.2, AC068672.1, AC068700.1, AC068768.1, AC068790.7, AC068790.9, AC068898.1, AC068898.2, AC068987.1, AC068987.3, AC069079.1, AC069234.3, AC069234.5, AC073094.1, AC073283.1, AC073283.2,
AC073316.1, AC073389.1, AC073578.2, AC073610.2, AC073842.2, AC073862.1, AC073957.1, AC073987.1, AC074011.1, AC074099.1, AC074194.1, AC074389.3, AC078776.1, AC078880.4, AC078962.2, AC079210.1, AC079310.1, AC079384.1, AC079447.1, AC079600.3, AC080038.2, AC084125.3, AC084291.1, AC084855.1, AC087257.1,
AC087260.1, AC087301.1, AC087392.3, AC087463.4, AC087521.1, AC087565.2, AC087623.1, AC087627.1, AC090164.2, AC090589.2, AC090607.4, AC090791.1, AC090922.1, AC090952.2, AC091027.1, AC091062.1, AC091151.1, AC091163.1, AC091182.2, AC091271.1, AC091544.7, AC091563.1, AC091736.1, AC091769.2, AC091819.2,
AC091917.2, AC091932.1, AC092068.3, AC092070.4, AC092140.1, AC092140.2, AC092162.2, AC092171.4, AC092653.1, AC092675.1, AC092687.3, AC092807.3, AC093010.3, AC093072.1, AC093117.1, AC093152.1, AC093159.1, AC093227.1, AC093423.2, AC093424.1, AC093799.1, AC096536.2, AC096920.1, AC096992.2, AC097468.3,
AC097634.2, AC098484.2, AC099063.1, AC099681.2, AC099681.3, AC100786.2, AC100788.1, AC100791.2, AC100801.1, AC100807.2, AC100872.2, AC102945.1, AC102953.2, AC103681.2, AC103809.1, AC103876.1, AC103996.3, AC104118.1, AC104237.3, AC104260.1, AC104365.2, AC104435.2, AC104758.5, AC104794.3, AC104836.1,
AC104964.2, AC105020.6, AC105105.3, AC105180.1, AC105219.3, AC106729.1, AC106795.2, AC106795.5, AC106820.3, AC106872.9, AC107241.1, AC107375.1, AC108058.1, AC108125.1, AC108463.2, AC108681.1, AC109464.1, AC110760.1, AC110921.1, AC111170.2, AC112198.3, AC112484.3, AC112503.2, AC112693.3, AC112721.2,
AC113143.1, AC113347.4, AC113391.1, AC113418.1, AC114271.1, AC114316.1, AC114489.1, AC116021.1, AC116035.1, AC116456.1, AC116914.1, AC117383.1, AC117465.1, AC117498.1, AC119403.1, AC119424.1, AC121338.1, AC122688.2, AC124067.4, AC124319.1, AC125494.1, AC125603.4, AC125611.3, AC127024.2, AC127029.2,
AC127496.3, AC127496.5, AC127521.1, AC130895.1, AC131009.2, AC132872.2, AC132872.3, AC134043.2, AC134508.1, AC135048.2, AC135050.5, AC135178.6, AC136475.3, AC136628.1, AC137630.4, AC137834.2, AC137936.1, AC138207.1, AC138761.4, AC139493.2, AC139792.1, AC140847.1, AC144831.1, AC147651.3, AC148477.2,
AC233992.3, AC234917.1, AC241644.3, AC242988.1, AC243312.1, AC243547.2, AC243829.1, AC243830.2, AC243960.1, AC244100.4, AC245748.3, AC245884.1, AC245884.9, ACAA1, ACACB, ACADS, ACADSB, ACADVL, ACAP1, ACAP2, ACE, ACHE, ACIN1, ACKR1, ACKR2,
ACLY, ACO2, ACOX2, ACOXL, ACR, ACRBP, ACRP1, ACRV1, ACSBG1, ACSBG2, ACSF2, ACSF3, ACSL3, ACSL6, ACSL6-AS1, ACSS1, ACSS2, ACTB, ACTG1P15, ACTG2, ACTMAP, ACTN1, ACTN2, ACTN4, ACTR1B,
ACTR8, ACVR1, ACVR2B, ACVRL1, ACY1, AD001527.1, ADA, ADAD1, ADAM15, ADAM19, ADAM20P1, ADAM6, ADAMTS10, ADAMTS16-AS1, ADAMTS4, ADAMTS5, ADAMTS6, ADAMTS7, ADAMTS7P3, ADAMTS9, ADAMTS9-AS2, ADAMTSL4, ADAMTSL4-AS2, ADAMTSL5, ADCK1,
ADCK2, ADCY2, ADCY4, ADCY5, ADCY7, ADCY9, ADCYAP1, ADCYAP1R1, ADD2, ADD3, ADD3-AS1, ADGRB1, ADGRB2, ADGRD1, ADGRD2, ADGRF5P1, ADGRG1, ADGRG3, ADGRG7, ADGRL1, ADGRL1-AS1, ADGRL3, ADH5, ADH7, ADHFE1,
ADK, ADNP-AS1, ADNP2, ADORA1, ADORA3, ADPRH, ADRA1B, ADTRP, AEBP1, AF001548.2, AF001550.1, AF186192.1, AFAP1-AS1, AFAP1L1, AFAP1L2, AFDN, AFF3, AFF4, AGAP1-IT1, AGAP2, AGAP3, AGBL1-AS1, AGBL2, AGBL5, AGER,
AGK, AGO2, AGPAT1, AGPAT3, AGRN, AGRP, AGXT, AGXT2, AHCY, AHCYL1, AHCYP7, AHDC1, AHNAK, AHSA2P, AICDA, AIF1, AIFM2, AIFM3, AIG1, AIP, AJAP1, AJUBA, AK1, AK5, AK6P1,
AK8, AKAIN1, AKAP1, AKAP13, AKAP2, AKAP8, AKNA, AKR1A1, AKR1C1, AKT1, AKT2, AL008638.1, AL008638.3, AL008638.4, AL008638.6, AL008719.1, AL009050.1, AL020994.3, AL020996.1, AL021707.3, AL021707.5, AL021707.8, AL022157.1, AL022323.5, AL022329.3,
AL022334.2, AL031118.1, AL031283.3, AL031428.1, AL031432.1, AL031587.4, AL031593.1, AL031666.3, AL031668.1, AL031705.1, AL033384.1, AL033528.2, AL034550.1, AL035078.3, AL035420.1, AL049536.1, AL049829.2, AL050402.1, AL050404.1, AL078604.2, AL109838.1, AL109954.1, AL110115.2, AL117378.1, AL121759.1,
AL121760.1, AL121772.3, AL121845.4, AL121892.1, AL121902.1, AL121906.2, AL121970.1, AL121987.1, AL121992.2, AL132712.2, AL132796.2, AL133230.1, AL133268.3, AL133343.1, AL133387.1, AL133453.1, AL133481.3, AL135818.1, AL135936.1, AL135960.1, AL136038.2, AL136114.1, AL136146.2, AL136368.1, AL137078.1,
AL137798.1, AL139161.1, AL139424.1, AL157387.1, AL157392.3, AL157392.5, AL157414.1, AL157786.1, AL157834.1, AL157931.2, AL161668.2, AL161668.4, AL161908.2, AL161909.2, AL162258.2, AL162391.1, AL162431.1, AL163974.1, AL353613.1, AL353801.1, AL353803.2, AL354861.3, AL354919.1, AL355075.2, AL355075.3,
AL355076.2, AL355483.1, AL355922.3, AL356108.1, AL356652.1, AL356740.1, AL357936.1, AL358472.4, AL359237.1, AL359475.1, AL360182.2, AL365181.3, AL365273.1, AL365295.1, AL390195.2, AL390862.1, AL391069.3, AL391119.1, AL391335.1, AL391988.1, AL392023.2, AL392172.1, AL445248.1, AL445423.1, AL445471.2,
AL450267.1, AL450468.2, AL451042.1, AL451074.5, AL451081.1, AL512310.9, AL512444.1, AL512604.3, AL513165.1, AL513327.1, AL513327.3, AL513542.1, AL583722.1, AL583722.3, AL583803.1, AL583810.1, AL583852.1, AL589684.1, AL589765.1, AL589765.5, AL589765.6, AL589935.1, AL590438.1, AL590483.1, AL591686.1,
AL592114.3, AL592211.1, AL592431.2, AL596188.1, AL606834.2, AL606970.1, AL645941.1, AL691482.3, AL731563.3, AL731571.1, AL732437.1, ALAD, ALDH1A2, ALDH1L1, ALDH1L1-AS1, ALDH3A2, ALDH3B2, ALDH6A1, ALDH7A1, ALDH8A1, ALDOA, ALG1L10P, ALG1L5P, ALK, ALKBH1,
ALOX12P2, ALOX15, ALOX5, ALPI, ALS2CL, AMANZI, AMBP, AMBRA1, AMFR, AMHR2, AMMECR1L, AMN, AMN1, AMOTL2, AMPD2, AMPD3, AMT, ANAPC13, ANAPC5, ANGPT4, ANGPTL6, ANGPTL8, ANK1, ANK2, ANK3,
ANKDD1A, ANKEF1, ANKIB1, ANKLE2, ANKMY1, ANKRD11, ANKRD11-DT, ANKRD13A, ANKRD13B, ANKRD13D, ANKRD17, ANKRD17-DT, ANKRD20A5P, ANKRD24, ANKRD34A, ANKRD40CL, ANKRD44, ANKRD46, ANKRD53, ANKRD55, ANKRD6, ANKRD61, ANKRD66, ANKS1B, ANKS3,
ANKZF1, ANLN, ANO10, ANO2, ANO7, ANP32E, ANPEP, ANTXR1, ANXA11, ANXA13, ANXA2R-AS1, ANXA4, AOAH, AOC2, AOC3, AOC4P, AOX1, AP000255.1, AP000426.1, AP000553.2, AP000721.2, AP000879.2, AP000893.2, AP000915.2, AP000941.1,
AP000943.1, AP001007.2, AP001020.3, AP001099.1, AP001107.6, AP001189.3, AP001208.1, AP001267.1, AP001267.2, AP001330.4, AP001363.1, AP001363.2, AP001626.1, AP001978.1, AP002358.1, AP003071.3, AP003355.2, AP003385.3, AP003396.3, AP003419.3, AP003550.1, AP003718.1, AP004609.3, AP005121.1, AP005121.2,
AP005131.3, AP005131.7, AP005262.2, AP005271.1, AP005432.2, AP005901.2, AP006295.1, AP006545.1, AP006621.2, AP1B1P1, AP1G2, AP1G2-AS1, AP1M2, AP2A1, AP2A2, AP2B1, AP2M1, AP2S1, AP3B2, AP3D1, AP3M1, AP3S2, AP4M1, AP5Z1, APBB2,
APC, APC2, APCS, APH1B, APLP1, APOA2, APOBEC3A, APOBEC4, APOL1, APOL3, APOLD1, APOLTP, APOM, APP, APP-DT, APRG1, AQP1, AQP3, AQP5, AQP5-AS1, AQP6, ARAP1, ARAP1-AS2, ARAP3, ARF3,
ARFGAP1, ARFGAP2, ARFGEF2, ARHGAP1, ARHGAP15, ARHGAP18, ARHGAP19-SLIT1, ARHGAP21, ARHGAP22, ARHGAP23, ARHGAP25, ARHGAP26, ARHGAP27, ARHGAP28, ARHGAP35, ARHGAP40, ARHGAP44, ARHGAP44-AS1, ARHGAP9, ARHGDIG, ARHGEF1, ARHGEF10, ARHGEF10L, ARHGEF11, ARHGEF15,
ARHGEF16, ARHGEF17, ARHGEF2, ARHGEF25, ARHGEF3, ARHGEF3-AS1, ARHGEF39, ARHGEF9, ARID1B, ARID3C, ARID5A, ARL2, ARL5C, ARL6, ARL6IP6, ARMC3, ARMC6, ARMC7, ARMCX4, ARMH4, ARPC2, ARPC5L, ARPIN, ARPIN-AP3S2, ARRB1,
ARRB2, ARSA, ARSG, ART3, ART5, ARTN, ARVCF, ASAH1, ASAH2, ASAP1, ASAP3, ASB10, ASB16, ASB18, ASB2, ASCC2, ASGR2, ASH1L, ASIC1, ASIC2, ASIC4, ASIP, ASPDH, ASPH, ASPHD1,
ASPHD2, ASPSCR1, ASRGL1, ASTL, ASTN2, ASXL3, ATAD2, ATAT1, ATF5, ATF7, ATF7-AS1, ATF7-NPFF, ATG13, ATG2A, ATG3, ATG4C, ATG7, ATG9A, ATG9B, ATL2, ATN1, ATOH8, ATOSA, ATOSB, ATOX1,
ATP10B, ATP10D, ATP11A, ATP13A3, ATP1A2, ATP1A3, ATP1A4, ATP1B2, ATP1B3, ATP2A1, ATP2A3, ATP2B2, ATP2B3, ATP4A, ATP5MC1, ATP5MC2, ATP5MFP1, ATP5PD, ATP6AP1, ATP6V0B, ATP6V0D1, ATP6V0D1-DT, ATP6V1B1, ATP6V1C2, ATP6V1E2,
ATP8A1, ATP8B2, ATP8B3, ATP8B4, ATP8B5P, ATP9A, ATP9B, ATXN2, ATXN2L, ATXN7, ATXN7L1, ATXN7L2, ATXN7L3, AUNIP, AUP1, AURKB, AURKBP1, AURKC, AUTS2, AVIL, AVPR1B-DT, AVPR2, AWAT2, AXIN2, AXL,
AZGP1, AZIN1, AZIN2, B3GNT2, B3GNT8, B4GALNT1, B4GALNT2, B4GALNT3, B4GALT2, B4GALT3, B4GALT7, BAALC, BABAM2, BACE2, BACH1-IT1, BACH1-IT3, BACH2, BAG1, BAG6, BAHD1, BAIAP2, BAIAP2L1, BALR6, BANCR, BANP,
BAP1, BATF2, BAZ2A, BBC3, BBS1, BBX, BCAM, BCAN, BCAR1, BCAR3, BCAS1, BCAS4, BCAT1, BCAT2, BCKDHA, BCL11A, BCL2L12, BCL2L14, BCL2L15, BCL3, BCL6, BCL7B, BCL7C, BCORL1, BCR,
BDH1, BDKRB1, BDNF, BDNF-AS, BEAN1, BEAN1-AS1, BECN1, BEGAIN, BEND6, BEND7, BEST2, BFSP2, BHLHE22-AS1, BICC1, BICD1, BICDL1, BICRAL, BID, BLCAP, BLM, BLOC1S2, BLTP2, BMAL1, BMERB1, BMP4,
BMP7, BMPER, BNIPL, BOC, BOLA2P2, BOLA3, BOLA3-DT, BPI, BPIFB1, BPIFB2, BPIFB4, BPIFB5P, BPIFB9P, BRAT1, BRD2, BRD3, BRD4, BRD9, BRI3, BRIP1, BRMS1, BRPF1, BRPF3, BRSK1, BRSK2,
BSCL2, BSN-DT, BTAF1, BTBD16, BTBD18, BTBD19, BTBD2, BTBD7P2, BTBD9, BTN2A2, BTN2A3P, BTN3A2, BTNL8, BUB1B, BUD23, BUD31, BX072579.1, BX255923.1, BX255925.1, BX322559.1, BX546450.1, BX890604.1, C10orf67-AS1, C10orf88B, C11orf52,
C11orf58, C11orf98P3, C12orf57, C14orf119, C17orf114, C17orf75, C18orf63, C19orf12, C19orf47, C19orf53, C19orf81, C1GALT1, C1orf216, C1orf226, C1orf94, C1QA, C1QB, C1QL4, C1QTNF1, C1QTNF2, C1QTNF3, C1QTNF4, C1QTNF5, C1QTNF6, C1R,
C1RL, C1S, C2, C2-AS1, C20orf141, C21orf58, C21orf91, C22orf39, C2CD2, C2CD2L, C2CD5, C2orf15, C2orf92, C3, C3orf49, C3orf62, C3orf70, C4orf17, C4orf36, C4orf54, C5orf46, C5orf47, C5orf63, C6, C6orf136,
C6orf141, C6orf163, C7orf25, C8orf34-AS1, C8orf74, C8orf90, C9orf152, CA1, CA11, CA13, CA14, CA4, CA5A, CA5BP1, CA6, CAB39, CABIN1, CABP1, CABP2, CABP5, CABP7, CACHD1, CACNA1A, CACNA1D, CACNA1E,
CACNA2D2, CACNA2D4, CACNB3, CACNB4, CACNG1, CACNG5, CACNG7, CACUL1, CAD, CADM1, CADM4, CADPS, CAGE1, CALB1, CALB2, CALCOCO1, CALCOCO2, CALD1, CALHM1, CALML4, CALN1, CAMK1, CAMK1G, CAMK2B, CAMK2G,
CAMK2N2, CAMKK1, CAMKK2, CAMLG, CAMSAP3, CAMTA2, CANX, CAP1, CAP1P2, CAP2P1, CAPG, CAPN1, CAPN10, CAPN12, CAPN13, CAPN3, CAPNS1, CAPNS1P1, CAPRIN2, CAPZB, CARD10, CARD11, CARD14, CARHSP1, CARMIL3,
CASC23, CASC8, CASKIN2, CASP7, CASP8, CASTOR2, CASTOR3P, CASZ1, CATIP, CATIP-AS2, CATSPER2P1, CATSPERB, CATSPERE, CATSPERG, CATSPERT, CBFA2T3, CBLIF, CBLL1, CBX4, CBX7, CBY1, CC2D1B, CC2D2A, CC2D2B, CCBE1,
CCDC102A, CCDC112, CCDC116, CCDC120, CCDC121, CCDC124, CCDC125, CCDC136, CCDC137, CCDC140, CCDC144NL, CCDC159, CCDC180, CCDC187, CCDC190, CCDC200, CCDC30, CCDC33, CCDC51, CCDC57, CCDC61, CCDC66, CCDC69, CCDC80, CCDC85B,
CCDC85C, CCDC88B, CCDC88C, CCDC97, CCDC9B, CCHCR1, CCIN, CCKBR, CCL1, CCL11, CCL14, CCL16, CCL19, CCL2, CCL22, CCL27, CCL28, CCL3-AS1, CCL3L3, CCM2L, CCN1, CCN5, CCNE1, CCNL2, CCNY,
CCR1, CCR10, CCR6, CCS, CCSER1, CCT5, CCT6B, CCT7, CCT8, CD101, CD101-AS1, CD14, CD163, CD163L1, CD164L2, CD19, CD1D, CD1E, CD22, CD27, CD27-AS1, CD276, CD300A, CD300LD, CD300LG,
CD33, CD37, CD3D, CD3E, CD4, CD44, CD44-DT, CD47, CD52, CD53, CD58, CD59, CD6, CD63, CD68, CD74, CD79A, CD79B, CD82, CD86, CD9, CD96, CDC14A, CDC25B, CDC42BPB,
CDC42EP3, CDC42EP4, CDC42EP5, CDC45, CDC6, CDC7, CDCA2, CDCA3, CDCP1, CDH1, CDH11, CDH13, CDH15, CDH17, CDH18, CDH22, CDH23, CDH3, CDH4-AS1, CDH4-AS2, CDH8, CDHR1, CDHR3, CDHR4, CDHR5,
CDK12, CDK14, CDK18, CDK3, CDK5, CDK5R1, CDK5RAP1, CDK5RAP2, CDK5RAP3, CDK8P1, CDKL2, CDNF, CDV3, CEACAM16, CEACAM19, CEACAM4, CEACAM5, CEACAM8, CEACAMP10, CEBPZOS, CELA1, CELA2B, CELA3B, CELF1, CELF2,
CELF2-AS1, CELF3, CELF6, CELSR2, CELSR3, CEMP1, CENPP, CEP112, CEP131, CEP192, CEP250, CEP295, CEP295NL, CEP43, CEP68, CEP72, CEP85L, CEP89, CEP95, CEPT1, CERKL, CEROX1, CERS2, CERS5, CES1,
CES2, CES4A, CFAP144, CFAP157, CFAP184-OT1, CFAP20DC, CFAP221, CFAP251, CFAP36, CFAP44, CFAP45, CFAP46, CFAP58-DT, CFAP65, CFAP73, CFAP91, CFAP92, CFAP95-DT, CFAP97D2, CFAP99, CFB, CFL1, CFP, CFTR, CGB7,
CGGBP1, CGN, CGNL1, CGREF1, CHAMP1, CHAT, CHCHD10, CHCHD6, CHCT1, CHD2, CHD3, CHD4, CHD5, CHD7, CHD9NB, CHEK1, CHEK2P2, CHGA, CHI3L1, CHI3L2, CHIA, CHID1, CHILL1, CHIT1, CHKB-CPT1B,
CHL1, CHLSN, CHM, CHMP3, CHMP5, CHN2, CHORDC1, CHRD, CHRDL2, CHRM1, CHRNA10, CHRNA5, CHRNA7, CHRNB1, CHRNB2, CHST12, CHSY1, CHTF18, CHTOP, CIART, CIB2, CIB4, CIC, CIDEC, CIITA,
CILP, CIMAP3, CIMIP1, CIMIP2B, CIMIP4, CIMIP6, CIPC, CIRBP, CIROZ, CISD3, CIZ1, CKMT1B, CLASP1, CLASRP, CLC, CLCF1, CLCN1, CLCN2, CLCN7, CLDN11, CLDN12, CLDN2, CLDN4, CLDN5, CLDN7,
CLEC11A, CLEC1B, CLEC3B, CLEC4A, CLEC4F, CLIC1, CLIC5, CLIP1, CLIP2, CLIP3, CLIP4, CLK2, CLK3, CLMP, CLN3, CLNS1A, CLPB, CLPSL1, CLPTM1, CLPTM1L, CLSTN1, CLSTN3, CLTC, CLUH, CLUHP3,
CLUL1, CLVS1, CMARR, CMIP, CMKLR1, CMTM2, CMTR1, CNGA2, CNGA4, CNGB1, CNKSR1, CNN1, CNN3, CNOT1, CNOT10, CNOT12, CNOT3, CNOT4, CNOT6L, CNP, CNTD1, CNTN2, CNTNAP1, CNTNAP4, CNTRL,
COA1, COA5, COASY, COG4, COG8, COL11A2, COL13A1, COL14A1, COL16A1, COL17A1, COL1A1, COL20A1, COL21A1, COL22A1, COL27A1, COL2A1, COL4A2-AS2, COL4A6, COL5A3, COL6A4P1, COL7A1, COL8A1, COL8A2, COL9A1, COL9A2,
COLGALT1, COLQ, COMMD10, COP1, COPE, COPG1, COPS3, COPS5, COPS6, COPS7A, COPS9, COPZ1, COPZ2, COQ10A, COQ8A, COQ8B, COQ9, CORO1A, CORO1B, CORO2A, CORO2B, CORO7, CORO7-PAM16, COTL1, COX17,
COX4I1, COX6B1, COX6B2, COX8C, COXFA4, COXFA4L2, CP, CPA1, CPAMD8, CPEB1, CPEB1-AS1, CPEB4, CPLANE1, CPLX1, CPM, CPN1, CPNE1, CPNE2, CPNE4, CPNE6, CPNE8, CPOX, CPSF1, CPSF4, CPT1A,
CPT1B, CPT1C, CPT2, CPVL, CPVL-AS2, CR559946.1, CR848007.1, CRB2, CREB1, CREB3L1, CREB3L2-AS1, CREB5, CREBBP, CRHR1, CRIM1, CRIP2, CRISPLD2, CRMP1, CROCC, CRTAM, CRTC2, CRTC3, CRY1, CRY2, CRYAB,
CRYBB1, CRYBB2P1, CRYBB3, CRYBG2, CRYZL1, CS, CSF1R, CSF2RA, CSF2RB, CSF2RBP1, CSF3R, CSH2, CSHL1, CSK, CSMD2, CSNK1E, CSNK1G2, CSNK2A2, CSPP1, CSRP1, CST1, CST2, CST3, CST4, CST5,
CST9, CSTF1, CSTP1, CSTP2, CSTPP1, CT62, CTAGE1, CTAGE13P, CTC1, CTDNEP1, CTDSPL, CTF1, CTNNA1, CTNNA2, CTNNB1, CTNND1, CTNND2, CTSA, CTSD, CTSH, CTSK, CTTN, CTTNBP2, CTTNBP2NL, CUBNP2,
CUBNP3, CUEDC1, CUEDC2, CUL2, CUL3, CUL4A, CUL9, CUZD1, CX3CL1, CX3CR1, CXCL12, CXCL16, CXCL17, CXCL3, CXCL5, CXCL6, CXCR2, CXorf49C, CXXC1, CXXC5, CYB561, CYB561A3, CYB561D1, CYB561D2, CYB5D2,
CYB5R2, CYB5R3, CYFIP1, CYFIP2, CYMP, CYP17A1, CYP17A1-AS1, CYP1A2, CYP1B1-AS1, CYP1D1P, CYP27A1, CYP2A6, CYP2B6, CYP2B7P, CYP2D6, CYP2E1, CYP2F1, CYP2J2, CYP2T3P, CYP3A137P, CYP3A5, CYP3A51P, CYP3A54P, CYP46A1, CYP4A27P,
CYP4A44P, CYP4B1, CYP4F12, CYP4F3, CYP4F33P, CYP4F8, CYRIB, CYSLTR2, CYSTM1, CYTH1, CYTH2, CYTH3, CYTIP, D21S2088E, D2HGDH, DAAM1, DAAM2, DAB1, DACT3-AS1, DAGLB, DAO, DAP, DAPK1, DAPK2, DAPK2-AS1,
DARS1-AS1, DBF4P2, DBH, DBI, DBN1, DBNDD2, DBNL, DCAF11, DCAF15, DCAF4, DCAF8, DCDC2C, DCHS1, DCHS2, DCLRE1C, DCST1, DCST2, DCSTAMP, DCTN1, DCTN1-AS1, DCTN2, DCTN6, DCUN1D4, DDAH1, DDB1,
DDC, DDIAS, DDIT4L, DDR1, DDRGK1, DDX23, DDX39A, DDX39B, DDX4, DDX46, DDX47, DDX49, DDX5, DDX54, DDX59, DDX6, DEAF1, DEDD, DEF6, DEF8, DEFA5, DEFB118, DEFB119, DEFB121, DEFB124,
DEFB126, DEFB129, DENND1C, DENND2B, DENND2D, DENND3, DENND4B, DEPDC1-AS1, DEPDC5, DERL1, DERL3, DESI1, DET1, DGAT1, DGAT2, DGCR2, DGCR6L, DGCR8, DGKA, DGKD, DGKG, DGKZ, DGUOK-AS1, DHCR7, DHPS,
DHRS1, DHRS11, DHRS13, DHRS7B, DHX37, DHX38, DHX40, DHX58, DIABLO, DIAPH1, DIO3OS, DIP2C, DISP2, DKC1, DKK1, DKK3, DLG2, DLG3, DLG4, DLG5, DLGAP4, DLGAP5, DLK2, DLL3, DLX2-DT,
DLX5, DMAC2, DMAC2L, DMAP1, DMBT1, DMC1, DMKN, DMPK, DMRT2, DMRTC2, DMTN, DMWD, DMXL1, DMXL2, DNAAF10, DNAAF3, DNAAF5, DNAH10, DNAH17, DNAH2, DNAH5, DNAH5-AS1, DNAH9, DNAI1, DNAI2,
DNAJA3, DNAJA4, DNAJB11, DNAJB12, DNAJB13, DNAJB2, DNAJB4, DNAJB5, DNAJB8, DNAJC13, DNAJC18, DNAJC27-AS1, DNAJC5G, DNAJC7, DNASE1L1, DNASE1L3, DNHD1, DNM1, DNM2, DNMT3A, DNMT3B, DNMT3L, DNPEP, DNTTIP1, DOC2B,
DOCK10, DOCK4, DOCK6, DOCK9, DOK2, DOK4, DOK7, DPAGT1, DPEP1, DPEP2, DPF1, DPF2, DPF3, DPH1, DPH7, DPP3, DPP9, DPP9-AS1, DPPA4, DPPA4P2, DPY19L2P1, DPYS, DPYSL2, DPYSL3, DQX1,
DRC11, DRC11L, DRC3, DRC5, DRG2, DROSHA, DRP2, DST, DTD1-AS1, DTNA, DTNB, DTX1, DTX3, DTX4, DUOX1, DUS2, DUS3L, DUSP11, DUSP15, DUSP26, DUSP29, DUSP3, DUX4, DUX4L34, DVL1,
DVL2, DVL3, DXO, DYDC1, DYM-AS1, DYNC1LI2, DYNC2I1, DYNLL1P6, DYRK1B, DYRK4, DYSF, EAF1, EBAG9, EBF1, EBF4, EBI3, EBLN3P, EBNA1BP2, EBP, ECE1, ECH1, ECHDC2, EDA2R, EDAR, EDC3,
EDC4, EDDM13, EEF1AKMT3, EEF1D, EEF1DP6, EEF1G, EEPD1, EFCAB13, EFCAB5, EFEMP1, EFHC1, EFL1P2, EFNA1, EFNA3, EFR3A, EFTUD2, EGFL8, EGFLAM, EGFLAM-AS2, EGFR, EGFR-AS1, EGLN2, EGR2, EHBP1L1, EHD1,
EHHADH, EHHADH-AS1, EHMT1, EHMT2, EIF1AXP2, EIF1B, EIF2AK3-AS1, EIF2AK4, EIF2AP4, EIF2B3, EIF2B4, EIF2B5, EIF2S3B, EIF3B, EIF3D, EIF3F, EIF3KP3, EIF3L, EIF4A1, EIF4A3, EIF4E2P1, EIF4E3, EIF4EBP1, EIF4G1, EIF4G3,
EIF6, ELAPOR1, ELF3, ELFN1, ELFN2, ELK3, ELL3, ELMO1-AS1, ELMO2, ELMO3, ELOA3D, ELOBP3, ELOBP4, ELOC, ELOF1, ELOVL1, ELOVL3, ELP3, ELP5, EMC1, EMC10, EMC8, EMC9, EME1, EMID1
